microRNA set: Nrp2
Species: Mus musculus
Database: miEAA, miRTarBase mature

microRNAs (16):
- mmu-let-7b-5p
- mmu-miR-146a-5p
- mmu-miR-146b-5p
- mmu-miR-149-5p
- mmu-miR-1894-3p
- mmu-miR-23a-3p
- mmu-miR-23b-3p
- mmu-miR-24-3p
- mmu-miR-3082-5p
- mmu-miR-329-3p
- mmu-miR-362-3p
- mmu-miR-466f-3p
- mmu-miR-466i-3p
- mmu-miR-466l-3p
- mmu-miR-5122
- mmu-miR-700-3p
